GO term: peptide pheromone maturation
Species: Homo sapiens
Database: Gene Ontology annotations
Description: The generation of a mature, active peptide pheromone via processes unique to its processing and modification. An example of this process is found in Saccharomyces cerevisiae.
Identifier: GO:0007323
Synonyms: pheromone processing
Parent terms: is a protein maturation
Aspect: biological process
Evidence codes: IBA biological aspect of ancestor

Genes annotated directly (1):
- FNTA (farnesyltransferase, CAAX box, subunit alpha): involved in, IBA
